GO term: mitotic nuclear membrane reassembly
Species: Macaca mulatta
Database: Gene Ontology annotations
Description: The mitotic cell cycle process involving ESCRTIII that results in reformation of the nuclear envelope after mitotic nuclear division. In organisms undergoing closed mitosis this involves resealing or 'repair' of the nuclear envelope in the nuclear bridge.
Identifier: GO:0007084
Parent terms: is a nuclear membrane reassembly; is a mitotic nuclear membrane organization
Aspect: biological process
Evidence codes: IBA biological aspect of ancestor; IEA electronic annotation

Genes annotated directly (3):
- ANKLE2 (ankyrin repeat and LEM domain containing 2): involved in, IBA; IEA
- REEP4 (receptor accessory protein 4): involved in, IEA
- BROX (BRO1 domain and CAAX motif containing): involved in, IEA
